Cystic Kidney Diseases
Homo sapiens, Enrichr library DisGeNET

Set type: genes associated with a disease
Resource: https://www.disgenet.org

Genes (72):
- TMEM237 (transmembrane protein 237)
- BBS4 (Bardet-Biedl syndrome 4)
- FGF2 (fibroblast growth factor 2)
- GPSM1 (G protein signaling modulator 1)
- NPHP4 (nephrocystin 4)
- TMEM216 (transmembrane protein 216)
- HNF1B (HNF1 homeobox B)
- ANKS6 (ankyrin repeat and sterile alpha motif domain containing 6)
- TCTN1 (tectonic family member 1)
- CEP164 (centrosomal protein 164)
- TMEM67 (transmembrane protein 67)
- GLA (galactosidase alpha)
- SDCCAG8 (SHH signaling and ciliogenesis regulator SDCCAG8)
- PKHD1 (PKHD1 ciliary IPT domain containing fibrocystin/polyductin)
- TMEM231 (transmembrane protein 231)
- BBS10 (Bardet-Biedl syndrome 10)
- NEK8 (NIMA related kinase 8)
- INVS (inversin)
- STX11 (syntaxin 11)
- XPNPEP3 (X-prolyl aminopeptidase 3)
- DNAAF1 (dynein axonemal assembly factor 1)
- SEC63 (SEC63 protein translocation regulator)
- VHL (von Hippel-Lindau tumor suppressor)
- IFT80 (intraflagellar transport 80)
- HNF1A (HNF1 homeobox A)
- ARF4 (ARF GTPase 4)
- TSC1 (TSC complex subunit 1)
- WDR19 (WD repeat domain 19)
- BBS1 (Bardet-Biedl syndrome 1)
- WDPCP (WD repeat containing planar cell polarity effector)
- CYS1 (cystin 1)
- UMOD (uromodulin)
- GLIS2 (GLIS family zinc finger 2)
- TMEM138 (transmembrane protein 138)
- DZIP1L (DAZ interacting zinc finger protein 1 like)
- GLIS3 (GLIS family zinc finger 3)
- RPGRIP1L (RPGRIP1 like)
- PKD1 (polycystin 1, transient receptor potential channel interacting)
- INS (insulin)
- CCDC28B (coiled-coil domain containing 28B)
- BBS2 (Bardet-Biedl syndrome 2)
- PRKD1 (protein kinase D1)
- ARL6 (ARF like GTPase 6)
- COL4A1 (collagen type IV alpha 1 chain)
- FAT4 (FAT atypical cadherin 4)
- PKD2 (polycystin 2, transient receptor potential cation channel)
- TTC21B (tetratricopeptide repeat domain 21B)
- TFAP2A (transcription factor AP-2 alpha)
- MUC1 (mucin 1, cell surface associated)
- DNAJB11 (DnaJ heat shock protein family (Hsp40) member B11)
- ARL13B (ARF like GTPase 13B)
- OFD1 (OFD1 centriole and centriolar satellite protein)
- MKS1 (MKS transition zone complex subunit 1)
- PRKCSH (PRKCSH beta subunit of glucosidase II)
- AHI1 (Abelson helper integration site 1)
- TSC2 (TSC complex subunit 2)
- ZNF423 (zinc finger protein 423)
- CC2D2A (coiled-coil and C2 domain containing 2A)
- BBS9 (Bardet-Biedl syndrome 9)
- BBS5 (Bardet-Biedl syndrome 5)
- JADE1 (jade family PHD finger 1)
- BBS12 (Bardet-Biedl syndrome 12)
- IQCB1 (IQ motif containing B1)
- TRIM32 (tripartite motif containing 32)
- KIF7 (kinesin family member 7)
- CEP290 (centrosomal protein 290)
- TTC8 (tetratricopeptide repeat domain 8)
- NPHP3 (nephrocystin 3)
- CEP41 (centrosomal protein 41)
- TCTN3 (tectonic family member 3)
- NPHP1 (nephrocystin 1)
- INPP5E (inositol polyphosphate-5-phosphatase E)
